Organism: Homo sapiens
Source: Harmonizome dataset TargetScan Predicted Nonconserved microRNA Targets
Set type: microRNA
Association: target gene-microRNA associations predicted using nonconserved miRNA seed sequences
Measurement: association by computational motif search

Genes (440):
MRPS27 DIP2A TMF1 JAGN1 INPP4B PCDHGA7 ZNF468 PANX1 IRF6 MBD1 AFDN CCDC88A PCTP MTRR SYTL2 SIX2 TRIM34 TRIM6-TRIM34 ENY2 KCNA2 SLAIN2 TCAF1 CLDN23 SFXN5 ATG5
CAP2 RNF168 CLMB ZNF568 SLC10A7 DRAM1 TUBB1 LCTL POLR3B KPNA5 SLC11A2 TEX2 DTHD1 GCSAM MFSD8 LRRK1 GREB1 RPP25L COL6A3 TRIM67 EBLN2 HSD17B11 RGS9BP MASP1 HRNR
FAM135A OSGIN2 PPAT ACER2 ATE1 FAM13C PRR23C NIPSNAP3B ZBED5 ANKRD17 SEC61B SEC24D LYRM1 PIGK TGFBR1 EFTUD2 AHR NSL1 KRTAP4-8 ACTR3 LEMD3 ATG16L2 SLC20A1 PRLHR IQCJ
AOPEP BOD1 CD300E ALG9 SGMS1 TNFRSF10C DNAJB4 PSMA1 NSUN4 DPYD ZFC3H1 FXYD3 EDAR MPPED2 CD58 ZNF843 UFL1 CALCOCO2 FAT1 FOXS1 VPS33B SNAPC1 GBP2 POP1 PLRG1
MMADHC GPC6 TMTC3 CDIP1 TMCC3 LRP5 LRBA ZYG11B PTX3 CFAP65 USP44 CDCA5 JAML MITF KCTD13 SUGCT BTBD3 PIWIL1 PPP1R15B NREP SNTB1 ARSK ADCY3 NFIA PLG
PHACTR2 BBS9 GBP1 RRM1 MSI1 GCNT4 TOMM70 MSTN ITGA11 FAM204A PTBP3 GJA3 LDB3 CEP85L NEUROD1 WDR26 KLF11 NGLY1 ODAD4 SLC26A2 DUSP8 TIMM50 TMPRSS11B PEX11B KCNC1
LAPTM4B RPS16 ELMOD2 PRRG1 MTREX CHRD NEDD1 SLC7A11 GPSM3 PCDH15 C5orf22 EIF4ENIF1 PWWP2A CDC42 LRCH1 CSNK1G3 ISL1 PKP2 TCF4 XPOT COL6A6 CLLU1 TEK PRKAR2A ORC6
ZBTB33 PINK1 SPATA6 NAA30 ACTR2 LPCAT1 PDIK1L TMOD1 PAK6-AS1 TIMM8A CMAS CNTN5 GPM6B ARHGEF35 KDM3B IFFO2 PDCD2 FAN1 CD9 CD80 AGAP3 TMEM45B ZCCHC2 NPAT REP15
SLC30A10 CMTM4 TAPBP HACD2 ZBED8L LPAR4 IFT22 ANKRD7 MSL2 SSBP3 ASPHD2 PDE3B AKAP7 TRPM3 TSN CNPY1 PSMG4 NEUROD4 AQP6 LSAMP GCLM TEX35 RC3H2 FBXO22 ZNF410
SECISBP2L DCUN1D4 FAM3C FCGR2B MIS18BP1 SLC16A1 TBC1D9 BLOC1S4 HAUS3 CNGA1 ASB7 YIPF4 DUSP4 ZNF180 BTN3A1 ATP6V1G1 ZC3HAV1 CTDSPL2 ELOVL6 GIPR TMEM132C EIF3B PLCL2 GPRASP1 ADGRL3
PRDM15 SNRNP40 UBXN10 ZNF761 PIK3R4 RUMY1 ZNF592 GDE1 POU2AF1 FAM53A SLC19A2 ATP10B NEB CSRNP3 PPIC RORC PDCD6IP TMPRSS11A SF3B1 GRINA EIF2S3 RNF146 RUMY2 RIPPLY3 DNA2
PTPRR RGS18 BCL2L2 F11 PIGM AQP9 PELO COBLL1 RUMY4 TRIM25 RASA4 NOTCH2 TMX2 SPATA2 ATP10D OPRM1 ZBTB4 ADORA3 AADAC ACBD6 FLCN PRTFDC1 GABARAPL1 PTPN21 TP73
BTBD16 CDH26 MS4A3 TMEM236 PHF20L1 ASXL2 COPZ1 SBSN DCPH1 EEF1AKMT3 UHRF2 CELF1 TMEM26 PROS1 UBE2E2 DNAJC19 PGM2L1 VMA21 GOLPH3L ZNF860 ZNF470 MCAT USB1 LIN28B RAB15
CALHM2 NCAPG2 ZNF705D CDH9 DIDO1 HPDL NRP2 MSL1 FAM81A COLGALT1 AMMECR1 LUC7L3 SLC2A10 ROBO2 ALDH4A1 TTR MACIR PDXDC1 ZNF586 KIF16B TUBAL3 CLEC12A AIMP1 OVOL2 GPATCH2
ZNF705A TMEM65 TEX22 MDC1 ANKFY1 ST6GALNAC1 VGLL4 HOXD1 SCAMP1 CLEC6A DNAJC15 MOB1B AEBP2 SH3BP5 JAK2 TDRD6 IDH3A ZNF280D ZNF367 DLG5 FUT4 SRSF2 DNAJB6 TNRC6B LUC7L2
ZNF765 SLC39A9 PKN1 GCOM1 RHEB RARB LHFPL2 POLR2M FAH OTULINL VEGFB ZZEF1 CDK2AP1 ADAR TM7SF3 MYNN PRR16 PTCD3 BCAT1 TOB1 STARD4 TLCD4 EDN3 GCH1 MBTD1
ZNF112 ZDHHC23 NAAA SLC28A3 ERCC3 CNKSR2 VPS13A PTGER3 BRWD1 PPP1R14C SLA SENP2 NR1D2 VAMP1 OPTN CA8 UPK1B STX7 KIF24 MGAT4A CATSPERT SREK1IP1 KAT6B AMOTL1 TBX22
IPO9 ARFGEF1 NFATC2IP PREX1 DLG1 HSPA5 FAM131B BOD1L1 ANO3 TRIM16L SLC25A26 TRIM16 SLC49A4 PPP6R3 ARHGAP18

Set: hsa-miR-605
microRNA 605. microRNAs (miRNAs) are short (20-24 nt) non-coding RNAs that are involved in post-transcriptional regulation of gene expression in multicellular organisms by affecting both the stability and translation of mRNAs. miRNAs are transcribed by RNA polymerase II as part of capped and polyadenylated primary transcripts (pri-miRNAs) that can be either protein-coding or non-coding. The primary transcript is cleaved by the Drosha ribonuclease III enzyme to produce an approximately 70-nt stem-loop precursor miRNA (pre-miRNA), which is further cleaved by the cytoplasmic Dicer ribonuclease to generate the mature miRNA and antisense miRNA star (miRNA*) products. The mature miRNA is incorporated into a RNA-induced silencing complex (RISC), which recognizes target mRNAs through imperfect base pairing with the miRNA and most commonly results in translational inhibition or destabilization of the target mRNA. The RefSeq represents the predicted microRNA stem-loop. [provided by RefSeq, Sep 2009] (NCBI Entrez Gene Database, 693190)
Link: http://www.targetscan.org/cgi-bin/targetscan/vert_70/targetscan.cgi?mirg=hsa-miR-605
